Organism: Macaca mulatta
Source: Gene Ontology annotations
Aspect: biological process
Evidence codes: IBA biological aspect of ancestor; IEA electronic annotation

Genes annotated directly (5):
- TRMT9B (tRNA methyltransferase 9B (putative)): involved in, IBA
- ELP4 (elongator acetyltransferase complex subunit 4): involved in, IEA; IBA
- TXNDC12 (thioredoxin domain containing 12): involved in, IBA
- ALKBH8 (alkB homolog 8, tRNA methyltransferase): involved in, IBA; IEA
- GTPBP3 (GTP binding protein 3, mitochondrial): involved in, IBA

Genes annotated directly: involved in, IEA (11):
MOCS3, ELP1, ELP3, ELP2, ELP5, URM1, TRMT112, ELP6, CTU2, CTU1, MTO1

Further genes annotated to more specific terms (2):
MPST TRMU

GO term: tRNA wobble uridine modification
The process in which a uridine at position 34 of a tRNA is post-transcriptionally modified. The wobble nucleoside of the tRNA sequence  (position 34) corresponds to the first position of the anticodon.
Identifier: GO:0002098
Parent terms: is a tRNA wobble base modification
Child terms with annotated genes: tRNA wobble position uridine thiolation (6); tRNA wobble base 5-methoxycarbonylmethyl-2-thiouridinylation (2); mitochondrial tRNA wobble uridine modification (2)
